hsa-miR-4636
Homo sapiens, Harmonizome dataset TargetScan Predicted Conserved microRNA Targets

Link: http://www.targetscan.org/cgi-bin/targetscan/vert_70/targetscan.cgi?mirg=hsa-miR-4636
Set type: microRNA
Association: target gene-microRNA associations predicted using conserved miRNA seed sequences
Measurement: association by computational motif search

Genes (9):
- ZNF275 (zinc finger protein 275)
- LRRN3 (leucine rich repeat neuronal 3)
- RAPH1 (Ras association (RalGDS/AF-6) and pleckstrin homology domains 1)
- PPP1R12C (protein phosphatase 1 regulatory subunit 12C)
- DOC2A (double C2 domain alpha)
- EIF4G3 (eukaryotic translation initiation factor 4 gamma 3)
- MFRP (membrane frizzled-related protein)
- SRSF1 (serine and arginine rich splicing factor 1)
- IGF2BP1 (insulin like growth factor 2 mRNA binding protein 1)
